Relations of Homo sapiens SLU7 in curated interaction databases, through Pathway Commons

SLU7 interacts with ACACB (BioGRID) [PMID 33961781]; AGGF1 (BioGRID) [PMID 33961781]; AIMP2 (IntAct/BioGRID) [PMID 32296183]; AKAP9 (BioGRID) [PMID 33961781]; APC (BioGRID) [PMID 33961781]; APEX1 (BioGRID) [PMID 34079125]; AQR (IntAct) [PMID 28502770]; ARFGEF1 (BioGRID) [PMID 35831314]; ASF1A (BioGRID) [PMID 34079125]; ATXN10 (IntAct) [PMID 32814053]; BAG2 (IntAct/BioGRID) [PMID 22365833]; BCAS2 (IntAct) [PMID 28502770]; BUD31 (IntAct) [PMID 28502770]; CALCOCO1 (BioGRID) [PMID 33961781]; CASC3 (IntAct) [PMID 28502770]; CCDC85B (IntAct/BioGRID/HPRD) [PMID 16189514]; CCT5 (BioGRID) [PMID 22939629]; CD2BP2 (BioGRID) [PMID 28561026]; CDC40 (IntAct) [PMID 28502770]; CDC5L (IntAct) [PMID 28502770]; CEP70 (IntAct/BioGRID) [PMID 25416956]; CFAP184 (BioGRID) [PMID 33961781]; CHD4 (BioGRID) [PMID 28977666]; CHMP4C (BioGRID) [PMID 31586073]; COIL (BioGRID) [PMID 34079125].
SLU7 interacts with COPRS (BioGRID) [PMID 33961781]; CRNKL1 (IntAct) [PMID 28502770]; CWC15 (IntAct/BioGRID) [PMID 28502770, 35831314]; CWC22 (IntAct) [PMID 28502770]; DDX23 (BioGRID) [PMID 34079125]; DDX39B (BioGRID) [PMID 35831314]; DEF6 (IntAct/BioGRID) [PMID 32296183]; DHX38 (BioGRID) [PMID 22939629]; DHX8 (IntAct/BioGRID) [PMID 28502770, 34079125]; DNMT1 (BioGRID) [PMID 34331453]; EAPP (BioGRID) [PMID 28561026]; EFTUD2 (IntAct) [PMID 28502770]; EIF4A3 (IntAct/BioGRID) [PMID 28502770, 29395067]; ESR2 (BioGRID) [PMID 29509190]; FHL2 (BioGRID) [PMID 33961781]; FHL3 (IntAct/BioGRID) [PMID 32296183]; FOXJ2 (IntAct/BioGRID) [PMID 25609649]; FRYL (BioGRID) [PMID 33961781]; FYCO1 (BioGRID) [PMID 33961781]; GFAP (IntAct) [PMID 32814053]; GOLGA2 (IntAct/BioGRID) [PMID 25416956, 32296183]; GTF2I (BioGRID) [PMID 18662664]; GUSBP5 (BioGRID) [PMID 33961781]; H1-4 (IntAct/BioGRID) [PMID 30021884]; H2BC10 (BioGRID) [PMID 34079125].
SLU7 interacts with H2BC21 (IntAct/BioGRID) [PMID 30021884]; H2BC4 (BioGRID) [PMID 34079125]; H2BC6 (BioGRID) [PMID 34079125]; H2BC7 (BioGRID) [PMID 34079125]; H2BC8 (BioGRID) [PMID 34079125]; HMGN2 (IntAct/BioGRID) [PMID 30021884]; HNRNPA0 (BioGRID) [PMID 34133714]; HNRNPA1 (BioGRID) [PMID 35831314]; HNRNPA2B1 (BioGRID) [PMID 35831314]; HNRNPC (BioGRID) [PMID 35831314]; HNRNPM (BioGRID) [PMID 35831314]; HTATSF1 (BioGRID) [PMID 33961781]; IKBKG (IntAct/BioGRID) [PMID 32296183]; INA (BioGRID) [PMID 33961781]; JMJD6 (IntAct/BioGRID) [PMID 23455924]; JPH3 (IntAct) [PMID 32814053]; KDM1A (IntAct/BioGRID) [PMID 23455924]; KIF14 (BioGRID) [PMID 31586073]; KLF16 (IntAct/BioGRID) [PMID 35140242]; KRT40 (IntAct/BioGRID) [PMID 25416956]; LATS1 (BioGRID) [PMID 35941108]; LEO1 (BioGRID) [PMID 33961781]; LMNA (BioGRID) [PMID 24623722, 34079125]; LONRF1 (IntAct/BioGRID) [PMID 32296183]; LPP (BioGRID) [PMID 33961781].
SLU7 interacts with LZTS2 (IntAct/BioGRID) [PMID 25416956]; MAGOHB (IntAct) [PMID 28502770]; MAP1A (BioGRID) [PMID 33961781]; MCC (IntAct/BioGRID) [PMID 32296183]; MTMR3 (BioGRID) [PMID 33961781]; MTMR4 (BioGRID) [PMID 33961781]; MYC (BioGRID) [PMID 29467282, 30415952]; NDUFV2 (IntAct) [PMID 32814053]; NES (BioGRID) [PMID 33961781]; NFKBID (IntAct/BioGRID) [PMID 32296183]; NR3C1 (BioGRID) [PMID 31182584]; NSD3 (IntAct/BioGRID) [PMID 23455924]; NXF1 (BioGRID) [PMID 22658674]; OPTC (BioGRID) [PMID 33961781]; PACSIN2 (BioGRID) [PMID 33961781]; PARP1 (BioGRID) [PMID 34079125]; PCBP2 (IntAct/BioGRID) [PMID 22365833]; PHKB (BioGRID) [PMID 33961781]; PIBF1 (BioGRID) [PMID 32296183]; PLRG1 (IntAct) [PMID 28502770]; PML (BioGRID) [PMID 34795231]; POLR1G (BioGRID) [PMID 34079125]; PPIE (BioGRID) [PMID 34133714]; PPIG (IntAct/BioGRID) [PMID 22365833]; PPIL1 (IntAct) [PMID 28502770].
SLU7 interacts with PPIL3 (IntAct/BioGRID/HPRD) [PMID 16189514, 22365833, 25416956, 33961781, 34133714]; PRKACA (BioGRID) [PMID 33957083]; PRKN (BioGRID) [PMID 35509820]; PRKRIP1 (IntAct) [PMID 28502770]; PRMT5 (IntAct/BioGRID) [PMID 23455924]; PRMT6 (IntAct/BioGRID) [PMID 23455924]; PRPF19 (IntAct) [PMID 28502770]; PRPF3 (IntAct/BioGRID) [PMID 22365833]; PRPF8 (IntAct/BioGRID) [PMID 22365833, 28502770]; PYHIN1 (BioGRID) [PMID 28077445]; RBM12 (BioGRID) [PMID 33961781]; RBM22 (IntAct) [PMID 28502770]; RBM39 (BioGRID) [PMID 28302793]; RBM8A (IntAct/BioGRID) [PMID 22939629, 28502770]; RC3H2 (BioGRID) [PMID 30209976]; RPL31 (BioGRID) [PMID 34079125]; RPS27A (BioGRID) [PMID 30021884]; SCYL1 (BioGRID) [PMID 33961781]; SETD2 (BioGRID) [PMID 33961781]; SF1 (BioGRID) [PMID 35831314]; SF3A1 (BioGRID) [PMID 35831314]; SF3A2 (BioGRID) [PMID 35831314]; SF3B2 (IntAct/BioGRID) [PMID 22365833, 35831314]; SLX4 (BioGRID) [PMID 37071664]; SMG7 (BioGRID) [PMID 29395067].
SLU7 interacts with SNRNP200 (IntAct) [PMID 28502770]; SNRNP40 (IntAct/BioGRID) [PMID 28502770, 37689310]; SNRPA (BioGRID) [PMID 35831314]; SNRPA1 (IntAct/BioGRID) [PMID 28502770, 35831314]; SNRPB (IntAct) [PMID 28502770]; SNRPB2 (IntAct/BioGRID) [PMID 28502770, 35831314]; SNRPD1 (IntAct) [PMID 28502770]; SNRPD2 (IntAct) [PMID 28502770]; SNRPD3 (IntAct) [PMID 28502770]; SNRPE (IntAct) [PMID 28502770]; SNRPF (IntAct) [PMID 28502770]; SNRPG (IntAct) [PMID 28502770]; SNW1 (IntAct/BioGRID) [PMID 28502770, 35831314]; SNX18 (BioGRID) [PMID 33961781]; SNX9 (BioGRID) [PMID 33961781]; SPTB (BioGRID) [PMID 33961781]; SRRM2 (IntAct/BioGRID) [PMID 16159877, 28502770]; SUPT5H (BioGRID) [PMID 33961781]; SUPT6H (BioGRID) [PMID 33961781]; SYF2 (IntAct) [PMID 28502770]; TEPSIN (IntAct/BioGRID) [PMID 32296183]; TERF2IP (BioGRID) [PMID 34079125]; THAP1 (IntAct/BioGRID) [PMID 25416956]; TNF (IntAct) [PMID 20195357]; TP53 (BIND) [PMID 15016801].
SLU7 interacts with TSSC4 (BioGRID) [PMID 28561026]; U2AF2 (BioGRID) [PMID 35831314]; UBA52 (IntAct/BioGRID) [PMID 30021884]; UBB (BioGRID) [PMID 30021884]; UBC (BioGRID) [PMID 30021884]; UBE2O (BioGRID) [PMID 36273042]; WDHD1 (BioGRID) [PMID 33961781]; XAB2 (IntAct) [PMID 28502770]; XPO1 (BioGRID) [PMID 26673895]; XRCC6 (BioGRID) [PMID 30585729]; ZC3H11A (BioGRID) [PMID 33961781]; ZCCHC10 (IntAct/BioGRID) [PMID 22365833]; ZNF330 (BioGRID) [PMID 34079125]; ZRANB1 (BioGRID) [PMID 35944360].
SLU7 is in a complex with ACIN1 (CORUM) [PMID 12226669]; ALYREF (CORUM) [PMID 11991638, 12226669]; AQR (CORUM) [PMID 11991638, 12226669]; BCAS2 (CORUM) [PMID 12226669]; BUD13 (CORUM) [PMID 12226669]; BUD31 (CORUM) [PMID 12226669]; CACTIN (CORUM) [PMID 11991638, 12226669]; CD2BP2 (CORUM) [PMID 12226669]; CDC40 (CORUM) [PMID 11991638, 12226669]; CDC5L (CORUM) [PMID 11991638, 12226669]; CDK12 (CORUM) [PMID 12226669]; CFAP20 (CORUM) [PMID 12226669]; CIRBP (CORUM) [PMID 12226669]; CPSF6 (CORUM) [PMID 12226669]; CRNKL1 (CORUM) [PMID 11991638, 12226669]; CTNNBL1 (CORUM) [PMID 12226669]; CWC15 (CORUM) [PMID 11991638, 12226669]; CWC22 (CORUM) [PMID 11991638, 12226669]; CWC27 (CORUM) [PMID 11991638]; DDX17 (CORUM) [PMID 12226669]; DDX23 (CORUM) [PMID 11991638, 12226669]; DDX39B (CORUM) [PMID 12226669]; DDX3X (CORUM) [PMID 12226669]; DDX41 (CORUM) [PMID 11991638, 12226669]; DDX46 (CORUM) [PMID 12226669].
SLU7 is in a complex with DDX5 (CORUM) [PMID 11991638, 12226669]; DHX15 (CORUM) [PMID 12226669]; DHX16 (CORUM) [PMID 12226669]; DHX35 (CORUM) [PMID 11991638]; DHX38 (CORUM) [PMID 11991638, 12226669]; DHX8 (CORUM) [PMID 11991638, 12226669]; DHX9 (CORUM) [PMID 12226669]; DNAJC8 (CORUM) [PMID 12226669]; EFTUD2 (CORUM) [PMID 11991638, 12226669]; EIF4A3 (CORUM) [PMID 11991638, 12226669]; ESS2 (CORUM) [PMID 11991638, 12226669]; FRG1 (CORUM) [PMID 11991638]; GPATCH1 (CORUM) [PMID 11991638]; HNRNPA1 (CORUM) [PMID 11991638]; HNRNPA2B1 (CORUM) [PMID 11991638]; HNRNPA3 (CORUM) [PMID 11991638]; HNRNPC (CORUM) [PMID 11991638]; HNRNPF (CORUM) [PMID 11991638]; HNRNPH1 (CORUM) [PMID 11991638]; HNRNPK (CORUM) [PMID 11991638]; HNRNPM (CORUM) [PMID 11991638]; HNRNPR (CORUM) [PMID 11991638]; HNRNPU (CORUM) [PMID 11991638]; HTATSF1 (CORUM) [PMID 12226669]; IGF2BP3 (CORUM) [PMID 12226669].
SLU7 is in a complex with IK (CORUM) [PMID 12226669]; ISY1 (CORUM) [PMID 11991638, 12226669]; LSM2 (CORUM) [PMID 11991638, 12226669]; LSM3 (CORUM) [PMID 11991638, 12226669]; LSM4 (CORUM) [PMID 12226669]; LSM6 (CORUM) [PMID 12226669]; LSM7 (CORUM) [PMID 12226669]; LUC7L3 (CORUM) [PMID 12226669]; MAGOH (CORUM) [PMID 11991638, 12226669]; MFAP1 (CORUM) [PMID 12226669]; MOV10 (CORUM) [PMID 12226669]; MTREX (CORUM) [PMID 11991638, 12226669]; NCBP1 (CORUM) [PMID 12226669]; NCBP2 (CORUM) [PMID 12226669]; NUDT21 (CORUM) [PMID 12226669]; PABPC1 (CORUM) [PMID 11991638, 12226669]; PAXBP1 (CORUM) [PMID 12226669]; PLRG1 (CORUM) [PMID 11991638, 12226669]; PNN (CORUM) [PMID 11991638]; PPIE (CORUM) [PMID 11991638, 12226669]; PPIH (CORUM) [PMID 12226669]; PPIL1 (CORUM) [PMID 11991638, 12226669]; PPIL2 (CORUM) [PMID 12226669]; PPIL3 (CORUM) [PMID 11991638, 12226669]; PPM1G (CORUM) [PMID 12226669].
SLU7 is in a complex with PPWD1 (CORUM) [PMID 11991638, 12226669]; PRP4K (CORUM) [PMID 11991638, 12226669]; PRPF18 (CORUM) [PMID 12226669]; PRPF19 (CORUM) [PMID 11991638, 12226669]; PRPF3 (CORUM) [PMID 12226669]; PRPF31 (CORUM) [PMID 12226669]; PRPF4 (CORUM) [PMID 12226669]; PRPF40A (CORUM) [PMID 12226669]; PRPF6 (CORUM) [PMID 11991638, 12226669]; PRPF8 (CORUM) [PMID 11991638, 12226669]; PUF60 (CORUM) [PMID 12226669]; RALY (CORUM) [PMID 11991638]; RBM15 (CORUM) [PMID 12226669]; RBM17 (CORUM) [PMID 12226669]; RBM22 (CORUM) [PMID 11991638, 12226669]; RBM25 (CORUM) [PMID 12226669]; RBM39 (CORUM) [PMID 12226669]; RBM8A (CORUM) [PMID 11991638, 12226669]; RBMX (CORUM) [PMID 11991638]; RNPS1 (CORUM) [PMID 12226669]; SART1 (CORUM) [PMID 11991638, 12226669]; SF1 (CORUM) [PMID 12226669]; SF3A1 (CORUM) [PMID 11991638, 12226669]; SF3A2 (CORUM) [PMID 11991638, 12226669]; SF3A3 (CORUM) [PMID 11991638, 12226669].
SLU7 is in a complex with SF3B1 (CORUM) [PMID 11991638, 12226669]; SF3B2 (CORUM) [PMID 11991638, 12226669]; SF3B3 (CORUM) [PMID 11991638, 12226669]; SF3B4 (CORUM) [PMID 12226669]; SF3B6 (CORUM) [PMID 12226669]; SMNDC1 (CORUM) [PMID 12226669]; SMU1 (CORUM) [PMID 12226669]; SNRNP200 (CORUM) [PMID 11991638, 12226669]; SNRNP27 (CORUM) [PMID 12226669]; SNRNP40 (CORUM) [PMID 11991638, 12226669]; SNRNP70 (CORUM) [PMID 12226669]; SNRPA (CORUM) [PMID 12226669]; SNRPA1 (CORUM) [PMID 11991638, 12226669]; SNRPB (CORUM) [PMID 11991638, 12226669]; SNRPB2 (CORUM) [PMID 11991638, 12226669]; SNRPC (CORUM) [PMID 12226669]; SNRPD1 (CORUM) [PMID 11991638, 12226669]; SNRPD2 (CORUM) [PMID 11991638, 12226669]; SNRPD3 (CORUM) [PMID 11991638, 12226669]; SNRPE (CORUM) [PMID 11991638, 12226669]; SNRPF (CORUM) [PMID 11991638, 12226669]; SNRPG (CORUM) [PMID 11991638, 12226669]; SNU13 (CORUM) [PMID 12226669]; SNW1 (CORUM) [PMID 11991638, 12226669]; SPEN (CORUM) [PMID 12226669].
SLU7 is in a complex with SRRM1 (CORUM) [PMID 11991638, 12226669]; SRRM2 (CORUM) [PMID 11991638, 12226669]; SRRT (CORUM) [PMID 12226669]; SRSF1 (CORUM) [PMID 11991638, 12226669]; SRSF11 (CORUM) [PMID 12226669]; SRSF2 (CORUM) [PMID 12226669]; SRSF3 (CORUM) [PMID 12226669]; SRSF4 (CORUM) [PMID 12226669]; SRSF5 (CORUM) [PMID 12226669]; SRSF6 (CORUM) [PMID 12226669]; SRSF7 (CORUM) [PMID 12226669]; SRSF9 (CORUM) [PMID 12226669]; SYF2 (CORUM) [PMID 11991638, 12226669]; SYNCRIP (CORUM) [PMID 11991638]; TCERG1 (CORUM) [PMID 12226669]; TFIP11 (CORUM) [PMID 11991638, 12226669]; THOC1 (CORUM) [PMID 12226669]; THOC2 (CORUM) [PMID 12226669]; THOC3 (CORUM) [PMID 12226669]; THOC5 (CORUM) [PMID 12226669]; THOC6 (CORUM) [PMID 12226669]; THOC7 (CORUM) [PMID 12226669]; TRA2B (CORUM) [PMID 12226669]; TRIR (CORUM) [PMID 12226669]; TXNL4A (CORUM) [PMID 12226669].
SLU7 is in a complex with U2AF1 (CORUM) [PMID 11991638, 12226669]; U2AF2 (CORUM) [PMID 12226669]; U2SURP (CORUM) [PMID 12226669]; USP39 (CORUM) [PMID 12226669]; VIRMA (CORUM) [PMID 12226669]; WBP11 (CORUM) [PMID 12226669]; WDR83 (CORUM) [PMID 11991638]; WTAP (CORUM) [PMID 12226669]; XAB2 (CORUM) [PMID 11991638, 12226669]; ZCCHC8 (CORUM) [PMID 11991638]; ZNF207 (CORUM) [PMID 12226669].